Gene-disease associations from all sources, text mining included, DisGeNET
Organism: Homo sapiens
Each line gives the genes, then the name.

VCL -> Cardiomyopathy, Dilated, 1w
TPM1 -> Cardiomyopathy, Dilated, 1y
TNNC1 -> Cardiomyopathy, Dilated, 1z
ACTC1 -> Cardiomyopathy, Familial Hypertrophic, 11
TNNC1 -> Cardiomyopathy, Familial Hypertrophic, 13
MYH6 -> Cardiomyopathy, Familial Hypertrophic, 14
TNNT2 -> Cardiomyopathy, Familial Hypertrophic, 2
TBX22 -> Cardiopulmonary Exercise Test
APOE, KRT5, SMUG1 -> Cardiovascular Infections
CYP1B1 -> Cardiovascular disease+Pulmonary disease
PON1 -> Cardiovascular insufficiency
COMT, DPYD, PNMT -> Cardiovascular symptoms
COLEC11, MASP1, CENPJ, CLOCK -> Carnevale syndrome
MYH8, MYHAS -> Carney Complex Variant
PRKAR1A -> Carney Complex, Type 1
PRKAR1A -> Carney Complex, Type 2
CRAT -> Carnitine Acetyltransferase Deficiency
CPT1A, CPT2, CHPT1, DHDDS -> Carnitine palmitoyl transferase 1A deficiency
CNDP1 -> Carnosinemia
PKHD1 -> Caroli disease isolated
LDLR, PKD1, PRKD1, REN -> Carotid Artery, Internal, Dissection
PPARG -> Carotid Intimal Medial Thickness 1
SMUG1 -> Carotid Pseudoaneurysm
APOE, CXCL9, TNFRSF11B, CLEC11A, SPP1 -> Carotid Ulcer
FGF2 -> Carotid artery aneurysm
CDKN2A, CDKN2B, CRP, RPSA, TRPV5 -> Carotid artery calcification
SDHD -> Carotid paraganglioma
PCYT1A, CERNA3 -> Carotid-Cavernous Sinus Fistula
WNT7A, RECQL4, LMBR1 -> Carpal bone aplasia
MMP2, MMP14, MAFB -> Carpal osteolysis
CFTR, ATXN2, SH2B3 -> Carrier status
CEL, SLC27A5, PARP9, IL33 -> Carrington syndrome
COL2A1, HGD -> Cartilage destruction
MGP -> Cartilaginous ossification of larynx
MGP -> Cartilaginous ossification of nose
FGFR1, FGFR2 -> Cartilaginous trachea
IL6, VEGFA -> Castleman Disease, Hyaline-Vascular Type
KLK3 -> Castration-Naive Prostate Carcinoma
CAT, HP, TALDO1 -> Catalase deficiency
CAT -> Catalase measurement
